NONHSAG004065
Homo sapiens, miEAA, NPInter mature

microRNAs (31):
- hsa-miR-186-3p
- hsa-miR-300
- hsa-miR-382-5p
- hsa-miR-374a-3p
- hsa-miR-212-5p
- hsa-miR-501-3p
- hsa-miR-433-3p
- hsa-miR-299-3p
- hsa-miR-381-3p
- hsa-miR-708-3p
- hsa-miR-302b-3p
- hsa-miR-132-3p
- hsa-miR-3139
- hsa-miR-384
- hsa-miR-5688
- hsa-miR-190b-5p
- hsa-miR-1298-5p
- hsa-miR-190a-5p
- hsa-miR-374b-3p
- hsa-miR-665
- hsa-miR-199b-5p
- hsa-miR-494-3p
- hsa-miR-502-5p
- hsa-miR-495-3p
- hsa-miR-543
- hsa-miR-670-5p
- hsa-miR-361-3p
- hsa-miR-423-5p
- hsa-miR-532-3p
- hsa-miR-28-3p
- hsa-miR-330-3p
